GO term: basement membrane
Species: Macaca mulatta
Database: Gene Ontology annotations
Description: A collagen-containing extracellular matrix consisting of a thin layer of dense material found in various animal tissues interposed between the cells and the adjacent connective tissue. It consists of the basal lamina plus an associated layer of reticulin fibers.
Identifier: GO:0005604
Parent terms: is a extracellular matrix
Child terms with annotated genes: solid phase of basement membrane (52); gel phase of basement membrane (2)
Aspect: cellular component
Evidence codes: IBA biological aspect of ancestor; IEA electronic annotation; ISS sequence or structural similarity

Genes annotated directly (6):
- ANG (angiogenin): located in, ISS
- CD151 (CD151 molecule): part of, IEA
- COL6A1 (collagen type VI alpha 1 chain): is active in, IEA
- LAMA3 (laminin subunit alpha 3): located in, IEA | is active in, IBA
- LAMA4 (laminin subunit alpha 4): located in, IEA | is active in, IBA
- LAMC2 (laminin subunit gamma 2): located in, IEA | is active in, IBA

Genes annotated directly: located in, IEA (55):
A0A5F7ZAL9, A0A5F7ZNC6, ACAN, ACHE, ADAMTS1, AMELX, ANXA2, CFL1, COL17A1, COL28A1, COL2A1, COL4A1, COL4A2, COL4A3, COL4A4, COL4A5, COL4A6, COL5A1, DLG1, EFEMP2, EGFL6, ENTPD2, F6PXT8, FBLN1, FBN1,
FN1, FRAS1, FREM1, FREM2, HMCN1, HMCN2, HSPG2, ITGA6, LAD1, LAMB1, LAMB2, LAMB3, LAMB4, LOXL2, NID1, NTN4, P3H2, PAPLN, PXDN, PXDNL, RELL2, SPARC, THBS2, THBS4, TIMP1,
TIMP3, TINAG, TNC, USH2A, VWA1

Genes annotated directly: is active in, IBA | located in, IEA (13):
AGRN, AMTN, CCDC80, DAG1, EGFLAM, LAMA2, LAMC1, LAMC3, NID2, NTN1, SMOC1, SMOC2, VWA2

Genes annotated directly: is active in, IBA (9):
- COL13A1 (collagen type XIII alpha 1 chain)
- COL16A1 (collagen type XVI alpha 1 chain)
- COL9A3 (collagen type IX alpha 3 chain)
- MEGF11 (multiple EGF like domains 11)
- COL15A1 (collagen type XV alpha 1 chain)
- COL22A1 (collagen type XXII alpha 1 chain)
- NTN3 (netrin 3)
- COL24A1 (collagen type XXIV alpha 1 chain)
- NTN5 (netrin 5)

Further genes annotated to more specific terms (15):
COL18A1, COL19A1, CRELD1, FBLN2, FBN2, FBN3, LAMA5, MATN2, MEGF9, NELL1, NPNT, NTNG1, NTNG2, POSTN, VTN
